Organism: Rattus norvegicus
Source: Gene Ontology annotations
Aspect: molecular function
Evidence codes: IEA electronic annotation; ISO sequence orthology; ISS sequence or structural similarity

Genes annotated directly (2):
- Aars1 (alanyl-tRNA synthetase 1): enables, ISS; IEA; ISO
- Aars2 (alanyl-tRNA synthetase 2, mitochondrial): enables, ISS; IEA; ISO

GO term: peptide lactyltransferase (ATP-dependent) activity
Catalysis of the reaction: lactate + ATP + L-lysyl-[protein] = N(6)-lactoyl-L-lysyl-[protein]+ AMP + diphosphate. Can also act on free lactate.
Identifier: GO:0141207
Synonyms: peptide lactyltransferase (ATP dependent) activity
Parent terms: is a ligase activity, forming phosphoric ester bonds; is a catalytic activity, acting on a protein
